Relations of Homo sapiens CPNE3 in curated interaction databases, through Pathway Commons

CPNE3 interacts with AATK (IntAct/BioGRID) [PMID 35384245]; ACE2 (BioGRID) [PMID 36057605]; ACTG1 (BioGRID) [PMID 35831314]; AGR2 (BioGRID) [PMID 30575818]; ANXA5 (IntAct/BioGRID) [PMID 27173435]; AR (BioGRID) [PMID 35785414]; ARHGAP24 (BioGRID) [PMID 36168627]; ASXL2 (BioGRID) [PMID 36180891]; BAG1 (BioGRID) [PMID 34428256]; BRAF (BioGRID) [PMID 27034005]; BRD4 (BioGRID) [PMID 30554943, 32416067]; CCDC146 (IntAct/BioGRID) [PMID 30021884]; CCDC8 (BioGRID) [PMID 24711643]; CCNF (BioGRID) [PMID 36114006]; CDA (BioGRID) [PMID 26344197]; CFTR (IntAct) [PMID 36012204]; COLGALT1 (BioGRID) [PMID 35831314]; COPS5 (BioGRID) [PMID 26719032]; CSAG1 (IntAct) [PMID 32761762]; CSAG2 (IntAct) [PMID 32761762]; CSAG3 (IntAct) [PMID 32761762]; CSNK2A1 (BioGRID) [PMID 35271311]; CSNK2A2 (BioGRID) [PMID 35271311]; CSNK2B (BioGRID) [PMID 35271311]; CUL3 (BioGRID) [PMID 35563538].
CPNE3 interacts with DYNLT1 (BioGRID) [PMID 28718761]; EIF5B (IntAct/BioGRID) [PMID 27173435]; ELAVL1 (BioGRID) [PMID 19322201]; EMC4 (BioGRID) [PMID 27342126]; ERBB2 (BioGRID) [PMID 26719032]; ESR2 (BioGRID) [PMID 29509190]; EXOC8 (IntAct/BioGRID) [PMID 30021884]; FEN1 (IntAct/BioGRID) [PMID 30021884]; GCLM (BioGRID) [PMID 26344197]; GPI (IntAct/BioGRID) [PMID 27173435]; GSK3B (BioGRID) [PMID 30711629]; HDAC8 (IntAct/BioGRID) [PMID 23752268]; HNRNPDL (BioGRID) [PMID 35831314]; HNRNPH1 (BioGRID) [PMID 26344197]; HPGDS (IntAct/BioGRID) [PMID 30021884]; HSCB (IntAct/BioGRID) [PMID 28380382]; HSPA9 (BioGRID) [PMID 26344197]; HTRA4 (IntAct/BioGRID) [PMID 31470122]; IGF1R (IntAct/BioGRID) [PMID 35384245]; KAT6A (BioGRID) [PMID 36180891]; KDM3B (IntAct/BioGRID) [PMID 24981860]; KIAA1549 (BioGRID) [PMID 27034005]; KIF14 (BioGRID) [PMID 31586073]; KRAS (BioGRID) [PMID 34079125]; LINC00624 (BioGRID) [PMID 36252997].
CPNE3 interacts with LRRK2 (IntAct) [PMID 31046837]; MAPT (IntAct) [PMID 35063084]; MCM2 (BioGRID) [PMID 25963833]; MDP1 (BioGRID) [PMID 28675297]; MEP1B (IntAct) [PMID 27180358]; MYC (BioGRID) [PMID 29467282]; NAA40 (BioGRID) [PMID 33916271]; NF2 (BioGRID) [PMID 26549023]; NHLRC2 (BioGRID) [PMID 30397336]; NR2C2 (BioGRID) [PMID 30463901]; NR4A1 (BioGRID) [PMID 33087562]; NTRK1 (BioGRID) [PMID 25921289]; PA2G4 (IntAct/BioGRID) [PMID 27173435]; PDIA4 (BioGRID) [PMID 35831314]; PGR (IntAct) [PMID 33846359]; PHF2 (IntAct/BioGRID) [PMID 30021884]; PMAIP1 (BioGRID) [PMID 32913203]; POT1 (IntAct/BioGRID) [PMID 21044950]; PRKN (BioGRID) [PMID 35256949, 35509820]; PRNP (BioGRID) [PMID 29791485]; PTP4A1 (BioGRID) [PMID 28675297]; QARS1 (IntAct/BioGRID/HPRD) [PMID 16169070]; RAB11A (BioGRID) [PMID 37232246]; RAB25 (BioGRID) [PMID 37232246]; RAB4A (BioGRID) [PMID 37232246].
CPNE3 interacts with RECQL4 (BioGRID) [PMID 29229926]; RHOU (BioGRID) [PMID 26598620]; RUFY1 (BioGRID) [PMID 36282215]; SCLT1 (IntAct/BioGRID) [PMID 26638075]; SDHA (BioGRID) [PMID 26344197]; SMAD1 (BioGRID) [PMID 24981860]; SND1 (IntAct/BioGRID) [PMID 27173435]; SNRPB2 (IntAct/BioGRID) [PMID 27173435]; SNW1 (IntAct/BioGRID) [PMID 20467437]; SPDL1 (BioGRID) [PMID 30258100]; STAU1 (BioGRID) [PMID 23125841]; STYK1 (IntAct/BioGRID) [PMID 35384245]; TERF1 (IntAct/BioGRID) [PMID 21044950]; TERF2IP (IntAct/BioGRID) [PMID 21044950]; TFCP2 (BioGRID) [PMID 31501420]; TINF2 (IntAct/BioGRID) [PMID 21044950]; TMEM129 (BioGRID) [PMID 32614325]; TOMM70 (BioGRID) [PMID 35271311]; TRAP1 (IntAct/BioGRID) [PMID 27173435]; TRIM28 (BioGRID) [PMID 29955894]; TRIM67 (BioGRID) [PMID 36215168]; UBE2N (IntAct/BioGRID) [PMID 27173435]; USP42 (IntAct/BioGRID) [PMID 19615732]; VASP (BioGRID) [PMID 22939629]; YAP1 (BioGRID) [PMID 31501420].
CPNE3 interacts with ZC3H18 (BioGRID) [PMID 29298432]; ZNF746 (BioGRID) [PMID 25315684]; ZRANB1 (BioGRID) [PMID 35944360].